# HOXB2 (homeobox B2)

Organism: Homo sapiens
Source: ChEA3 tissue library, liver
Content: genes co-expressed with the factor in samples of this tissue

Co-expressed genes (300):
BDNF, BDKRB1, LARP6, ADAMTSL1, TRIOBP, CNIH3, HOXB4, SSPN, FGF7, CHN1, ZCCHC18, FOXD1, TRPV2, AC093724.2, ZFP90, RP11-266K4.1, RAET1G, BRD3OS, C1QTNF9B, BAALC, ARHGEF25, HOXA7, HOXB7, TUBA1A, STX6,
KIRREL3, HOXA1, RP11-848P1.9, MED27, ITPRIPL2, CACNA1C, KCTD11, HOXB3, LMOD1, LRRC49, CSNK1A1, GYG1, HIC1, TCTN2, SYT11, TMEM231, NXPE3, BEND3P2, FAP, LINC03124, DRAM1, TSHZ3, TRHDE, RAB3A, SVIL2P,
CSPG4, SNTG2, RPSAP41, NRP1, GPN1, ATP10D, PRKG1, ERLEC1P1, RP11-307N16.6, ZEB1, SMIM43, SKOR1, SNRPCP3, FHOD3, PPIEL, HSD3BP5, AP4B1, RP11-248C1.3, P3H3, TPM2, IL21R, NUDT11, TSTD3P, OVCA2, TMEM35A,
CTHRC1, LIAT1, SELENON, NAV1, CBR3, KTI12, FBXW8, ADGRA2, CSNK1G1, GPR176, PCDHGA1, MAMDC2, LRRC17, RFLNB, HOXB6, WASHC2FP, FAM161B, MRGPRF, MATN1, HOXB5, PRICKLE1, LRRC74BNL, DEFB109D, ZNF512, IFT70B,
RP11-467J12.4, RAB40A, ANO4, EDIL3, FOXL1, ROCK1, IFT38, RRN3P2, AC092835.2, RP11-309L24.4, BICD1, RP11-330M2.4, TIMP2, GLUD1P3, PIANP, PTCHD3P1, HOXA4, ERICH6, PPP1R2, CTTNBP2NL, RP11-10K17.3, CSPG4P11, NALF1, RCN1, EFEMP2,
MRPS31P4, LPAR1, KIAA1549L, SH3BP1, FOXF1, AC005255.3, GALNT5, RPL23AP53, ZNF883, TSPAN5, BEND3P3, ATG101, CLIP3, LTBP1, ZNF705A, TPTE2P5, SUGT1P1, PABPC1P4, AC023908.1, KIAA1614, GOLM2, RP11-58C22.1, RP11-1277A3.2, AC025335.1, DTWD1,
CDK15, RP11-322E11.6, LGALS1, H3-7, TMF1, RP11-727A23.1, KRT4, CHFR, CASP8AP2, CD44, RIOX1, PSPC1P2, UCHL1, BMS1, LAYN, MIPEPP3, RP11-104G3.2, RP11-834C11.7, FAM53C, RPL23AP81, AC243587.1, HMGN2P5, BDKRB2, TTLL1, SCAMP1,
TBX2, RPL13AP6, OR2C3, RP11-214K3.25, MXRA8, RP3-465N24.5, DKK3, RP11-55J15.2, ANKRD7, STRIP1, RP11-478C6.2, RP11-81A22.5, TBX5, BLID, WNT5B, WASHC2EP, FMN2, NKAPP1, RP11-402G3.3, DNAAF4, RP11-723O4.3, TMEM184B, RP11-123K3.4, PRDM8, RP5-1099D15.1,
SPTLC1P1, VPS11, SLC30A5, NAF1, CHSY3, RP11-206L10.8, AC092798.2, PIK3R6, GPX8, GNG2, AC010642.2, CDH13, DFFBP1, RP11-83J16.3, H3P4, BMS1P4, ULK4P2, BMS1P3, RNF2, HAPSTR1, RP11-145E5.5, NALCN, PRIM2, GLT8D2, F2R,
E2F4, NOL12, GS1-259H13.13, SEC22B, GCSHP3, RP11-382B18.5, RP4-533D7.3, VIM, PRPF18, RPS4XP16, RP11-475I24.9, AC005779.2, LINC00674, RP11-96L14.7, SMURF2, RP11-885B4.2, NTM, PARG, ARL2BP, BMS1P7, CD99P1, LA16C-306E5.2, FADD, LRRC77P, TEX12,
KLF17P2, MBLAC1, AC010091.1, EXO5, SHQ1, HRH1, TWIST2, ZNF845, NID2, COL16A1, IDS, AC010547.9, FXYD6-FXYD2, RP11-113D6.10, PRRT3, PCBP2P1, PPP1R9B, HSPA14, MYLK4, RP4-614O4.11, IDI2, PAMR1, ATE1OSP, FUT4, NES,
FBXL13, DEFB109A, ULK4P1, PLA2G15, RP11-605P22.1, MYL9, TRIM26BP, EMILIN1, PFN1P6, AP002884.2, HCG22, PSPC1P1, METTL6, RP11-27I1.4, SMURF2P1, AC000095.12, RP11-23J9.7, ANTXRLP1, HOXA6, ST3GAL1P1, GAPDHS, ZNF705EP, MGAT2, AF011889.5, CTD-2313N18.7
